mo-molybdopterin cofactor metabolic process
Homo sapiens, Harmonizome dataset GO Biological Process Annotations 2015

The chemical reactions and pathways involving the Mo-molybdopterin cofactor, essential for the catalytic activity of some enzymes. The cofactor consists of a mononuclear molybdenum (Mo) ion coordinated by one or two molybdopterin ligands. (Gene Ontology, GO_0019720)

Link: http://amigo.geneontology.org/amigo/term/GO:0019720
Set type: biological process

Genes (7):
FLAD1, GPHN, MOCOS, MOCS1, MOCS2, MOCS3, NFS1
